HIVEP1 (HIVEP zinc finger 1)
Homo sapiens, ChEA3 tissue library, muscle

Content: genes co-expressed with the factor in samples of this tissue

Co-expressed genes (299):
OCLM, BMPR2, TJP1, PRRC2C, AFF4, ETV6, NFAT5, NIPBL, NF1, RP1-37M3.8, CBL, ERC1, RSF1, RP11-589M4.4, DRC2, ARID2, KMT2A, FGD6, GTF3AP2, DMXL2, MAPK6P3, TASOR2, MAP1B, DIP2B, ZFC3H1,
BRAF, REST, BICD1, GOLGB1, RESF1, MAPK1IP1L, AAK1, DICER1, SENP1, DMTF1, JMJD1C, PRR14L, DGKH, RP11-573M3.3, MYSM1, RPS2P44, CBX5, EBLN2, QSER1, TANC2, CDK12, HDAC1P2, ZSWIM6, AFF2, AKT3,
ANKRD17, WDFY3, ATXN2, RP11-568G11.4, COX6CP13, KLHL42, RALGAPB, ZKSCAN8, NHSL2, AC021876.4, NSD3, SCAF11, SKIL, KMT2E, FOXP1, CEMIP2, LRCH1, BPTF, PHB1P2, ZNF655, TRIM33, BRD7P4, PBRM1, SPECC1, ZNF292,
PPP1R12A, ATP5MFP6, GSK3B, FIGN, PAWR, AKAP11, PHLDB2, OR13K1P, KIF2A, PTTG1P1, RP11-98H4.4, SETD2, BACH1, PIK3C2A, PRICKLE1, ITSN1, SON, PLET1, PSMD10P1, RP11-93M12.1, NCBP3, NEBL, RP11-30B1.1, AL121578.5, HIGD1AP6,
SUPT20H, RP11-656G20.1, MON2, BOD1L1, AC016549.1, UTRN, SETD5, CHD1, TET2, BMP2K, AP000769.1, ZFYVE16, RUNX1T1, ATF6, HSPE1P28, ALMS1, ZNF827, FRS2, OR1AA1P, NUFIP2, TGFB2, COQ10BP2, PTBP3, ABI2, RNF217,
CDC73, ASXL3, MTCYBP14, WNK3, RBMS2, PIAS1, PGAP1, SETP10, CHD2, PAPOLA, DAAM1, GAPDHP49, SESTD1, ADAMTS9, EP300, PPHLN1, NOTCH2NLA, CREB3L2, BDP1, PARP8, TP53BP2, SETP12, CBLB, SGPL1, ARSDP1,
CREB5, CCNT2, CCDC6, LYN, SREK1, RP3-425C14.7, CTNND1, RP11-627K11.3, SERINC5, TAS2R15P, RIMKLB, PDLIM1P4, N4BP2, AFF3, PITPNB, KRAS, PANK3, IFNW1, MTCL2, RP11-98H4.1, NAV2, CCNT1, POLHP1, KIAA0753, PP2D1,
SLC25A39P1, RP11-214K3.5, MID1, RANBP17, RASAL2, SP1, CTC-260E6.7, SIN3A, PUM2, ZBTB21, MTND2P23, SRSF12, FER, DISC1, KCTD10, RP11-8P13.1, RP11-311B14.1, PDS5B, VMP1, MYOCD, RP11-820K3.2, ZC3H13, TRIM44, RBMS1, DDX18P1,
BRWD3, MTND1P6, RP11-351E7.2, AGFG1, AGO2, MFHAS1, PJA2, GCNT7, MYEF2, IL1RAP, NOL4L, WAC, POU2F1, MAK, SMCHD1, PALM2AKAP2, PHLPP2, RSL24D1P8, NHSL1, RPS26P21, FAM120B, BTBD7, USP34, GRIP1, NPM1P30,
DNAJC19P8, PHF21A, APOBEC4, ITCH, TTC3, ECM1P2, ARHGAP42, USP6NL, RP11-330C7.3, MAGI3, FNDC9, ZNF280B, FNDC3B, ZNF597, NIPAL4, FCF1P5, SEC24A, SYDE2, MARCHF1, TCERG1, ARHGAP5, GNAQ, AC092881.1, ARHGAP26, GTF2F2P1,
MAML2, WWC2, ZC3H14, ZNF800, MLLT10, SHOC1, ZNF609, RP11-777F6.3, LRRTM2, PHACTR2P1, DNAH10OS, CASK, SYNRG, PAK2, TRIO, ZNF608, USP42, AC114812.9, TET3, NCR3LG1, LATS1, CEP290, RBM25, RP11-473O4.1, CSRNP3,
RP11-556G22.1, ZNF207, ZNF254, FAT3, SOX5, LUZP1, RP11-537E18.1, PFN1P2, DHX36, AQR, MACF1, KLF6, AP3M1, OSBPL9P4, CA13, ZNF93, UBE2J1, SLC37A3, ZEB2, YLPM1, SLIT2, CILK1, SLC39A10, ENAH
